# CAL851_BREAST

Organism: Homo sapiens
Source: Harmonizome dataset CCLE Cell Line Proteomics
Set type: cell line
Association: gene-cell line associations by differential expression of genes across cell lines
Measurement: protein expression by mass spectrometry

Breast Invasive Ductal Carcinoma cell line (Cancer Cell Line Encyclopedia)

Genes (343):
DROSHA, CAMSAP1, CCDC91, BTK, CIAO1, BTN3A2, TRIM5, MANSC1, SSR3, ABCA1, INSL3, PTGR3, TNFRSF10A, MAP4, UGT8, MTSS2, ABCC5, TMBIM6, TANK, ANK2, GRB10, SIN3B, SMAD9, PHACTR4, ERI3,
SSBP3, RAVER1, PUDP, NDUFB7, KAZN, PRPF38A, HPF1, CNOT9, TSNAX, UBE3A, TSC22D1, HMG20B, IL6ST, MACF1, NQO2, NUS1P3, GEMIN6, PINX1, SPC25, ATXN3, YKT6, B4GALT5, RPL38, CSNK1G1, ANKS1A,
TALDO1, RC3H1, ABCC4, TAF2, CCZ1, MACROH2A2, NDUFS1, NTAN1, BICDL2, RPL7A, B4GALNT1, DNAJC2, CYBRD1, KRT1, RNF213, GOLPH3L, HGS, TAOK2, NUP210, SF3A3, LMBRD1, TUBAL3, LMO7, ARMC6, HLA-B,
DIS3L, DNAJC17, DLGAP5, ASAH1, WASHC2C, DEPTOR, TAF5L, TSC1, ARMCX1, ETFA, FMR1, SASH1, APBB2, KCNAB2, PDXDC1, LYRM7, MARK2, ARFIP2, KCTD3, BAIAP2, COX17, ATP5F1B, ATAT1, PSMC6, CWF19L2,
GALNT7, CDCA2, RAB3GAP1, LARP4B, CDC34, TWNK, RNF10, MMP15, CAMK1, UGT1A10, ANKRD28, GET4, TASOR, MRPS24, KIF4B, MEN1, RBM38, PKD2, FAM111A, PPM1B, HDAC8, FXN, PRKAG1, CFAP100, SMARCAD1,
AARSD1, SLC7A6OS, CYTH1, ADI1, CEBPD, GLUD1, EIF6, THAP4, FGD1, MYH10, EPG5, TRIM21, EXPH5, ABRAXAS1, CCT2, C18orf32, SNRPB2, TRMT61A, OFD1, NUP98, SELENOT, ATP2A2, ZC3H7B, KIF3B, ICOSLG,
MMP1, COA5, MTHFD2, AP5M1, HNRNPR, SELENON, PEX12, SFXN4, FGFR1, BANP, SNTA1, ADPRS, SRPRB, SSBP1, TBCD, IGF1R, PHF20L1, MPDZ, POMK, MTM1, NME7, PON3, NOL10, CUL7, TMEM167A,
ISYNA1, KANK1, UQCRC1, EIF1, SPRED2, GTF3C1, MRPL14, STARD3, NOP16, HNRNPAB, USP36, PRDM16, MPRIP, SF3B3, ELK1, RANBP10, SLC38A2, TASOR2, ERP29, LRPAP1, NEK9, BCL2L15, CDH11, ZRANB2, APIP,
PDS5B, MED31, PSMG4, TMEM63B, NOTCH1, DNAJB1, NCOA6, ACOT4, SIRT1, MPV17L2, XPR1, DDX3Y, COMMD1, TMED8, PIGT, PPP1R12C, AP2A1, MANEA, CCL13, ELAVL1, PNPLA4, GID8, KRT5, SNRNP40, EEA1,
DCTN4, ITPRIPL2, SVBP, LEPROT, SOX13, BRD8, GCDH, APOBEC3D, PLOD1, DHX9, WDR55, KIF1A, DDX17, TMEM102, ARID3A, ZNF638, SPTBN2, GCN1, PGM2L1, MTPN, CEP85, TBL3, CSF1, MECOM, ANXA5,
H3C1, ALG5, BRMS1, NPAT, LSM3, LSM1, UBR5, IFT38, EIF3G, MED17, FCHO2, SLC25A26, RNF214, ECHS1, RRM1, DNMBP, GEMIN2, COTL1, CAD, OXLD1, SYNPO, CENPS, PWP1, ZNF787, GMNN,
POLDIP2, BCCIP, GPHN, CSNK2A1, AKAP9, CACNA2D1, TXNL4B, MPLKIP, CEP43, KLF16, AKR1B10, UBR7, SLC25A3, KDM3A, LSM12, SHCBP1, PRKACB, COPZ1, DSCC1, POLR1G, CCM2, SEPHS1, NUF2, DDX51, CFL2,
ACP1, KRAS, TRMT1L, PRR14, NIPAL1, SCRN2, GOLIM4, MON2, PDLIM3, PCDHGC3, DPCD, SLC67A1, AP3S2, C1GALT1, XRCC1, UQCC4, MAU2, HSD17B4, ARID4A, NCOA2, MOB2, NEK6, NOL12, PATL1, RNLS,
DHFR, ENY2, PPP1R11, RAB3IP, FBXO22, DCAF13, CAT, SLC12A4, DST, TMX2, BCOR, PEX19, TYW3, HNRNPU, RCOR1, RAP2C, KAT6A, PGRMC2

Link: https://depmap.org/portal/cell_line/CAL851_BREAST
